# GAND syndrome

Organism: Mus musculus
Source: Rat Genome Database disease ontology annotations
Evidence codes: IAGP association of genotype and phenotype; ISO sequence orthology

An autosomal dominant intellectual developmental disorder that is characterized by global developmental delay apparent from infancy, with motor delay and moderate to severely impaired intellectual development and that has material basis in an autosomal dominant mutation of the GATAD2B gene on chromosome 1q21.3.

Genes annotated directly (1):
- Gatad2b (GATA zinc finger domain containing 2B): IAGP from MouseDO; ISO from OMIM; ISO from ClinVar PMID:11756549

Identifier: DOID:0070048
Synonyms: autosomal dominant intellectual developmental disorder 18; autosomal dominant mental retardation 18; autosomal dominant non-syndromic intellectual disability 18; GAND; MRD18; SEVERE INTELLECTUAL DISABILITY-POOR LANGUAGE-STRABISMUS-GRIMACING FACE-LONG FINGERS SYNDROME
Parent terms: is a autosomal dominant intellectual developmental disorder
